GO term: synaptic vesicle recycling via endosome
Species: Mus musculus
Database: Gene Ontology annotations
Description: Synaptic vesicle recycling where vesicles endocytosed via clathrin-coated pits re-acidify and refill with neurotransmitters after passing through an endosomal intermediate.
Identifier: GO:0036466
Synonyms: recycling endosome localization within postsynapse
Parent terms: is a synaptic vesicle recycling; is a intracellular transport; part of synaptic vesicle endosomal processing
Child terms with annotated genes: synaptic vesicle budding from endosome (4); clathrin-dependent synaptic vesicle endocytosis (2)
Aspect: biological process
Evidence codes: IBA biological aspect of ancestor; IEA electronic annotation; ISO sequence orthology

Genes annotated directly (5):
- Bcl2l1 (BCL2-like 1): involved in, ISO
- Bloc1s6 (biogenesis of lysosomal organelles complex-1, subunit 6, pallidin): involved in, IBA
- Dnm1l (dynamin 1-like): involved in, ISO; IEA
- Myo5b (myosin VB): involved in, ISO
- Rab7 (RAB7, member RAS oncogene family): involved in, ISO

Further genes annotated to more specific terms (6):
- Ap1g1 (adaptor protein complex AP-1, gamma 1 subunit)
- Itsn1 (intersectin 1 (SH3 domain protein 1A))
- Ap3d1 (adaptor-related protein complex 3, delta 1 subunit)
- Itsn2 (intersectin 2)
- Ap1s2 (adaptor-related protein complex 1, sigma 2 subunit)
- Btbd8 (BTB domain containing 8)
